microRNA set: PCGF5
Species: Homo sapiens
Database: miEAA, NPInter mature

microRNAs (106):
- hsa-miR-544a
- hsa-miR-3529-5p
- hsa-miR-106b-3p
- hsa-miR-520f-3p
- hsa-miR-96-3p
- hsa-miR-224-3p
- hsa-miR-335-3p
- hsa-miR-197-3p
- hsa-miR-541-3p
- hsa-miR-302b-3p
- hsa-miR-1200
- hsa-miR-595
- hsa-miR-19b-1-5p
- hsa-miR-3162-5p
- hsa-miR-520a-3p
- hsa-miR-372-3p
- hsa-miR-761
- hsa-miR-548c-3p
- hsa-miR-631
- hsa-miR-7153-5p
- hsa-miR-1267
- hsa-miR-3152-3p
- hsa-miR-641
- hsa-miR-106a-3p
- hsa-miR-3149
- hsa-miR-657
- hsa-miR-2115-3p
- hsa-miR-1303
- hsa-miR-520d-3p
- hsa-miR-302d-3p
- hsa-miR-520c-3p
- hsa-miR-7-2-3p
- hsa-miR-30a-3p
- hsa-miR-302e
- hsa-miR-144-3p
- hsa-miR-1299
- hsa-miR-411-3p
- hsa-miR-146a-3p
- hsa-miR-650
- hsa-miR-92a-1-5p
- hsa-miR-380-3p
- hsa-miR-1258
- hsa-miR-182-3p
- hsa-miR-520e-3p
- hsa-miR-146b-5p
- hsa-miR-302a-3p
- hsa-miR-223-3p
- hsa-miR-301b-3p
- hsa-miR-383-5p
- hsa-miR-3666
- hsa-miR-875-3p
- hsa-miR-544b
- hsa-miR-30c-1-3p
- hsa-miR-374a-3p
- hsa-miR-155-3p
- hsa-miR-1271-5p
- hsa-miR-520b-3p
- hsa-miR-4295
- hsa-miR-1306-3p
- hsa-miR-214-3p
- hsa-miR-2053
- hsa-miR-1253
- hsa-miR-19a-3p
- hsa-miR-22-3p
- hsa-miR-140-3p
- hsa-miR-379-3p
- hsa-miR-211-5p
- hsa-miR-9-3p
- hsa-miR-651-5p
- hsa-miR-454-3p
- hsa-miR-30d-3p
- hsa-miR-554
- hsa-miR-569
- hsa-miR-4326
- hsa-miR-30e-3p
- hsa-miR-373-3p
- hsa-miR-302c-3p
- hsa-miR-545-3p
- hsa-miR-301a-3p
- hsa-miR-135b-3p
- hsa-miR-624-3p
- hsa-miR-125b-2-3p
- hsa-miR-204-5p
- hsa-miR-3136-5p
- hsa-miR-205-3p
- hsa-miR-186-3p
- hsa-miR-297
- hsa-miR-30b-3p
- hsa-miR-324-3p
- hsa-miR-130b-3p
- hsa-miR-586
- hsa-miR-600
- hsa-miR-1208
- hsa-miR-1197
- hsa-miR-3159
- hsa-miR-95-3p
- hsa-miR-488-3p
- hsa-miR-412-3p
- hsa-miR-3171
- hsa-miR-361-3p
- hsa-miR-130a-3p
- hsa-miR-802
- hsa-miR-374b-3p
- hsa-miR-562
- hsa-miR-7-1-3p
- hsa-miR-367-3p
